GO term: skin development
Species: Macaca mulatta
Database: Gene Ontology annotations
Description: The process whose specific outcome is the progression of the skin over time, from its formation to the mature structure. The skin is the external membranous integument of an animal. In vertebrates the skin generally consists of two layers, an outer nonsensitive and nonvascular epidermis (cuticle or skarfskin) composed of cells which are constantly growing and multiplying in the deeper, and being thrown off in the superficial layers, as well as an inner vascular dermis (cutis, corium or true skin) composed mostly of connective tissue.
Identifier: GO:0043588
Synonyms: animal skin development
Parent terms: is a animal organ development
Child terms with annotated genes: keratinocyte differentiation (65); skin morphogenesis (8); sebaceous gland development (2); skin epidermis development (45)
Aspect: biological process
Evidence codes: IBA biological aspect of ancestor; IEA electronic annotation

Genes annotated directly (5):
- COL3A1 (collagen type III alpha 1 chain): involved in, IBA; IEA
- DSP (desmoplakin): involved in, IBA
- COL1A2 (collagen type I alpha 2 chain): involved in, IBA
- COL1A1 (collagen type I alpha 1 chain): involved in, IBA
- COL5A2 (collagen type V alpha 2 chain): involved in, IBA; IEA

Genes annotated directly: involved in, IEA (17):
- BLOC1S6 (biogenesis of lysosomal organelles complex 1 subunit 6)
- CDH11 (cadherin 11)
- COL5A1 (collagen type V alpha 1 chain)
- DHCR24 (24-dehydrocholesterol reductase)
- FBN1 (fibrillin 1)
- ITGA3 (integrin subunit alpha 3)
- KRT9 (keratin 9)
- MYD88 (MYD88 innate immune signal transduction adaptor)
- NXPE3 (neurexophilin and PC-esterase domain family member 3)
- PKD1 (polycystin 1, transient receptor potential channel interacting)
- PLEC (plectin)
- RIPK4 (receptor interacting serine/threonine kinase 4)
- RYR1 (ryanodine receptor 1)
- TFAP2B (transcription factor AP-2 beta)
- TNFSF13B (TNF superfamily member 13b)
- TRAF3IP2 (TRAF3 interacting protein 2)
- WNT10A (Wnt family member 10A)

Further genes annotated to more specific terms (103):
- A0A5F8A465
- A0A5F8AGU9
- ABCA12 (ATP binding cassette subfamily A member 12)
- ACER1 (alkaline ceramidase 1)
- ADAM9 (ADAM metallopeptidase domain 9)
- AHDC1 (AT-hook DNA binding motif containing 1)
- ALOX12 (arachidonate 12-lipoxygenase, 12S type)
- ALOX12B (arachidonate 12-lipoxygenase, 12R type)
- ALOXE3 (arachidonate lipoxygenase 3)
- ALX4 (ALX homeobox 4)
- ANXA1 (annexin A1)
- APCDD1 (APC down-regulated 1)
- ASAH1 (N-acylsphingosine amidohydrolase 1)
- BCL2 (BCL2 apoptosis regulator)
- BCR (BCR activator of RhoGEF and GTPase)
- CASP14 (caspase 14)
- CASP3 (caspase 3)
- CDH3 (cadherin 3)
- CDSN (corneodesmosin)
- CERS3 (ceramide synthase 3)
- CLDN1 (claudin 1)
- CLDN4 (claudin 4)
- CLIC4 (chloride intracellular channel 4)
- CSTA (cystatin A)
- CYSRT1 (cysteine rich tail 1)
- DLL1 (delta like canonical Notch ligand 1)
- DLX3 (distal-less homeobox 3)
- DSC1 (desmocollin 1)
- EPHA2 (EPH receptor A2)
- ERRFI1 (ERBB receptor feedback inhibitor 1)
- EVPL (envoplakin)
- EXPH5 (exophilin 5)
- F7FL02
- FA2H (fatty acid 2-hydroxylase)
- FZD3 (frizzled class receptor 3)
- GATA6 (GATA binding protein 6)
- GRHL2 (grainyhead like transcription factor 2)
- GRHL3 (grainyhead like transcription factor 3)
- HDAC1 (histone deacetylase 1)
- HDAC3 (histone deacetylase 3)
- IFT22 (intraflagellar transport 22)
- IFT27 (intraflagellar transport 27)
- IL17A (interleukin 17A)
- IL18 (interleukin 18)
- INHBA (inhibin subunit beta A)
- ITGA6 (integrin subunit alpha 6)
- ITGB4 (integrin subunit beta 4)
- IVL (involucrin)
- KDF1 (keratinocyte differentiation factor 1)
- KLF4 (KLF transcription factor 4)
- KRT1 (keratin 1)
- KRT10 (keratin 10)
- KRT16 (keratin 16)
- KRT2 (keratin 2)
- KRT25 (keratin 25)
- KRT27 (keratin 27)
- KRT28 (keratin 28)
- KRT3 (keratin 3)
- KRT4 (keratin 4)
- KRT7 (keratin 7)
- KRT71 (keratin 71)
- KRT73 (keratin 73)
- KRT74 (keratin 74)
- KRT75 (keratin 75)
- KRT76 (keratin 76)
- KRT78 (keratin 78)
- KRT79 (keratin 79)
- KRT80 (keratin 80)
- KRT82 (keratin 82)
- KRT84 (keratin 84)
- KRT85 (keratin 85)
- KRT86 (keratin 86)
- LOC100424162 (keratin, type II cytoskeletal 6C)
- LOC694289
- LOC697511 (keratin, type II cuticular Hb1)
- LOC711440 (aldo-keto reductase family 1 member C3)
- LOC717517 (group 10 secretory phospholipase A2)
- LOC718942 (keratin, type II cytoskeletal 6A)
- LOC718983 (keratin, type II cytoskeletal 1b)
- LSR (lipolysis stimulated lipoprotein receptor)
- MAFB (MAF bZIP transcription factor B)
- MED1 (mediator complex subunit 1)
- OPN3 (opsin 3)
- PI3 (peptidase inhibitor 3)
- PNPLA1 (patatin like phospholipase domain containing 1)
- POU2F3 (POU class 2 homeobox 3)
- PSEN1 (presenilin 1)
- RHBDF2 (rhomboid 5 homolog 2)
- SCEL (sciellin)
- SFN (stratifin)
- SLC39A2 (solute carrier family 39 member 2)
- SLC39A7 (solute carrier family 39 member 7)
- SOX9 (SRY-box transcription factor 9)
- ST14 (ST14 transmembrane serine protease matriptase)
- TGFB2 (transforming growth factor beta 2)
- TGM1 (transglutaminase 1)
- TGM3 (transglutaminase 3)
- TMEM79 (transmembrane protein 79)
- TP63 (tumor protein p63)
- TXNIP (thioredoxin interacting protein)
- UGCG (UDP-glucose ceramide glucosyltransferase)
- WNT16 (Wnt family member 16)
- WNT5A (Wnt family member 5A)
